# Delta-5 Fatty Acid Desaturase

Organism: Homo sapiens
Source: Enrichr library PhenGenI Association 2021
Set type: genes mapped to variants associated with a trait
Resource: https://www.ncbi.nlm.nih.gov/gap/phegeni

Genes (10):
RPL18P13, TEX29, EBF1, SOX1, LHFPL4, RNA5SP430, DUSP5P2, PRTG, NEDD4, BLM
